# plazinemdor

Organism: Homo sapiens
Source: Probes & Drugs

Targets (4):
- GRIN2A (glutamate ionotropic receptor NMDA type subunit 2A): allosteric modulator; biochemical pActivity 6.36; cellular pActivity 6.92
- GRIN2B (glutamate ionotropic receptor NMDA type subunit 2B): cellular pActivity 6.92
- GRIN2C (glutamate ionotropic receptor NMDA type subunit 2C): cellular pActivity 6.92
- GRIN2D (glutamate ionotropic receptor NMDA type subunit 2D): cellular pActivity 6.92
